# hepaticobiliary system development

Organism: Xenopus laevis
Source: Gene Ontology annotations
Aspect: biological process
Evidence codes: IEA electronic annotation

The progression of the hepaticobiliary system over time, from its formation to the mature structure. The hepaticobiliary system is responsible for metabolic and catabolic processing of small molecules absorbed from the blood or gut, hormones and serum proteins, detoxification, storage of glycogen, triglycerides, metals and lipid soluble vitamins and excretion of bile. Included are the synthesis of albumin, blood coagulation factors, complement, and specific binding proteins.

Genes annotated directly (1):
- jag1.S (jagged 1 S homeolog): acts upstream of or within, IEA

Further genes annotated to more specific terms (7):
- hhex.L (hematopoietically expressed homeobox L homeolog)
- hnf1a.L (HNF1 homeobox A L homeolog)
- hnf1a.S (HNF1 homeobox A S homeolog)
- hnf1b.L (HNF1 homeobox B L homeolog)
- hnf1b.S (HNF1 homeobox B S homeolog)
- prox1.L (prospero homeobox 1 L homeolog)
- sfrp5.L (secreted frizzled-related protein 5 L homeolog)

Identifier: GO:0061008
Synonyms: hepatobiliary system development
Parent terms: is a system development; is a animal gross anatomical part developmental process
Child terms with annotated genes: liver development (7)
